Gene set: Ventral posteromedial nucleus of the thalamus
Species: Mus musculus
Database: Enrichr library Allen Brain Atlas
Set type: genes expressed above or below the brain average in a brain structure
Resource: http://www.brain-map.org/

Up-regulated or higher (301):
Abca9, Abhd12b, Adamts15, Adamts19, Adarb1, Adarb2, Adcy10, Adcy8, Adgra1, Adgrf5, Afap1, Agfg1, Agpat5, AIM1, Akap10, Amotl1, Anapc7, Angptl2, Ankrd34c, Apbb2, Arf4, Arhgap12, Arid5a, Arl3, Arl5c,
Arsa, Atg4a, Atp11c, Atpaf1, Avpi1, B4galt5, BOD1L1, Bok, C17ORF85, C1ORF158, C2ORF88, C9ORF142, Cacna1c, Cacnb2, Cacng5, Camk1d, Capn10, Cbx4, Cbx8, Ccdc136, Ccm2, Cd8b1, Cdk16, Cdkn1b, Cdyl,
Cetn1, Chrna4, Chrnb2, Chst2, Chst8, Clasp2, Clmn, Clpx, Cnksr3, Cntfr, Cntn4, Coch, Cpsf3, Creg1, Crim1, Csdc2, Cthrc1, Ctnnbip1, Ctnnd1, Ddah1, Depdc5, Cit, Dlst, Dnaaf19, Dnajc15,
Drd3, Ehbp1, Eif3f, Elmo1, Eml1, Eml3, Enah, Entrep1, Epn3, Ero1b, Extl3, F2r, Fads6, Fam110b, Fam20c, Far2, Fem1c, Fen1, Fez2, Fgd3, Fhdc1, Fign, Flnb, Flt3, Foxi3,
Fras1, Frmd4a, Frmpd1, Fryl, Fundc2, Fzd6, Gabra4, Gabrd, Galnt17, Gbe1, Rgs16, Gdf11, Gdpd5, Ggt7, Gjc1, Glrx, Glrx2, Gpc1, Gpr12, Grin2c, Grk1, Grk5, Grm1, Gss, Gtf2ird1,
Gzma, Hdac5, Heg1, Hexim1, Hmmr, Homer2, Iah1, Ift122, Ift57, Il18r1, Impa1, Inpp4b, Inpp5a, Irag1, Irs2, Itgb3, Iyd, Kcnc1, Kcnc2, Kcnip4, Kdm3b, Khdc4, KIAA1804, Kitl, L1cam,
Laptm4a, Nrl, Lef1, LHFP, Lrrn2, Lrtm2, Megf9, Mical2, Mlec, Mrps9, Myo1b, Myo5a, Ncoa1, Nefh, Nek1, Nfe2l3, Nkd1, Nr2f1, Nrip3, Nt5dc3, Ntng1, Nup37, Ogfrl1, Opn3, Osbpl5,
Pakap, Palld, Pals2, Paqr8, Pcdha1, Pcdhgc3, Pcp4, Pde7b, Pdp1, Phactr2, Phactr4, Plcb4, Plekha7, Plekhg1, Ppard, Ppm1l, Ppp2r5d, Ppp4r4, Prdm6, Prdx5, Prickle1, Prkcd, Prkch, Prss27, Prss37,
Ptar1, Ptf1a, Ptger3, Ptpn3, Ptpn4, Ptpn7, Rab37, Rab4a, Ramp3, Raph1, Rasl11a, Rell1, Rgs8, Rhobtb3, Rhou, Riok1, Rmi1, Rora, Rorb, Rreb1, Rrp9, Rttn, Samd5, Sash1, Scube2,
Sdk2, Sec61g, Secisbp2l, Sema6a, Septin10, Sergef, Setd7, Sh3d19, Shank3, Shc3, Shisa6, Shisal1, SIAH1, Sik3, Slc12a8, Slc25a37, Slc25a41, SLC35E2B, Slc6a13, SLCO1B3, Slco2a1, Slitrk6, Snapc5, Socs6, Sptlc2,
Srgap1, Srxn1, St3gal4, Stmn4, Synj2, Syt9, Tafa4, Tcf7l2, Tekt5, Tfcp2l1, Themis, Thsd7a, Tiam1, Tlcd4, Tmem131, Tmem139, Tmem163, Tmem220, Tnfrsf11a, Tnnt1, TP63, Tpd52l1, Trpc3, Trpm2, Tsks,
Tspan11, Tspan14, Tspan33, Tspan9, Ttc19, Txnrd1, Unc45a, Unc5c, Vangl1, Vash2, Vav3, Vegfa, Vipr2, Vwc2, Wfdc9, Wnk2, Wnt3, Xylt2, Ybey, Zdhhc22, Zfhx3, Zfp804a, Zmat4, ZNF266, ZNF585A,
Zscan21

Down-regulated or lower (300):
Gcnt2, Pgrmc2, Rhbdf1, Antxr1, Tmem45b, Bean1, Mlc1, Hps4, Arhgef15, Dgkb, Ctss, Atp6v0a4, Cntnap4, Dcp1b, Slc1a4, Gnai2, Aarsd1, C1galt1, Sorcs1, Smg5, Trerf1, Col6a1, Phlpp2, Col9a2, Cul4b,
Ankfn1, Slc67a2, Gtf2a2, C10ORF82, Zfp57, Rwdd2a, ZNF483, Tle1, Sox5, Klhdc8b, Slc37a1, Pgc, Slc5a3, Scpep1, Gprin1, Il1rapl2, Cpne6, Stard3nl, Ndst4, Stat4, Krt84, Pik3ip1, Hunk, Mrgprx3-ps, Pak3,
Gpr85, Pigp, Rcor2, Prr9, Xcr1, Ccr8, Ids, Rrm2b, C8ORF34, Stxbp5l, Eml5, Tmed3, Ghr, Galnt2, Lama3, Islr, Cfap68, Fxyd1, Pfkfb3, Ecel1, Ints8, Hdac7, Lair1, Psd, Adcyap1r1,
Ssbp2, Sphkap, Map2k3, Neu2, Gabrg1, Cog5, H13, Ephx1, C20ORF173, Hcn1, Hmgcs2, Fdft1, Cripto, Gfus, Cdkn2c, Vangl2, Fcho2, Serpini1, Stx19, Fbln1, Eif3k, Ryr2, Zdbf2, Gata4, Katnal2,
Parn, Ptgr1, Ndufaf2, Rgs17, Gtf2h2, Rapgef4, Atp2b4, Ctdspl, Vit, Slc9a3, Etfb, Crh, C8ORF37, Ubr1, Sh2d7, Boc, Ebf4, Tmem219, Syce3, Peg10, Tpbg, Cacng8, Il16, Slc24a4, Prmt2,
Mpp4, Tmem217, Acp6, Xbp1, Rfx3, Ercc6l, Dpm2, Rab3b, C4ORF33, Slc30a10, Synpr, Ptpru, Chst15, Slc25a24, Trim66, Slc9a5, Atp8a1, Nsdhl, Prlhr, Rps6ka2, Radil, Pak6, Cygb, Doc2a, Rps12,
Eid2b, Plod2, Tor1a, Aldh4a1, Tmem176b, Syt4, Pkd1l2, Fbn1, CSHL1, Tmem91, Mmp17, Rprm, Slc39a6, Arhgap17, Klhl34, Zfp879, Rps17, Snca, Nsmce1, Gipc2, Phf7, Fxyd6, Flrt3, Ptch1, Nup210,
Ramp2, Sema6c, Fads1, Htr2c, B3gnt2, Zfp711, Adamts12, Cdc7, Fbxl19, Akr1b1, Tspyl5, Cfi, Slit2, Scgb3a1, Greb1l, Col5a2, Slc35e3, Reln, Xtbd1, Plk5, Iqsec3, Sgsm2, Cyp26a1, Asphd2, Tmem131l,
Sh2d1b1, Svop, Panx1, Cadps2, Thsd7b, Rasgrf2, Olfm2, Tmem121, Sh3pxd2a, Layn, Pole4, C1ORF115, Ngef, Nek8, Aadacl4, Nfya, Grem2, Adcy7, Tlr1, Neurl1a, Ctbp2, Rps10, Nrp2, Ddx3x, Nagk,
Erap1, Acat2, Mrap2, Crbn, Mest, Gmds, CXORF66, Scn3b, Aspm, Ppil1, Adcyap1, Parm1, Phyhipl, Ankrd6, Ifit1, Plekhf2, Lman2l, Eddm3b, Cacybp, Psme1, Dip2c, Lrrc58, Mboat7, Pla1a, Fut4,
Uck1, Garin5a, Insl5, Pid1, Mob1b, Ccdc83, Heatr5a, Nynrin, Zbtb49, Trmt112, C9ORF116, Zfp518a, Frem2, Penk, Nhs, Hoxa6, Rimklb, Trpc5, Cntn5, Arhgap33, Pde4b, Afdn, Ebpl, LGALS9B, Pik3c2a,
Syn3, Pals1, Cacna1e, Rabl3, Ctxn2, Rnps1, Fbxo10, Plcb3, Crocc, Ppm1d, Cnr1, Peli3, Pjvk, Slc7a5, Zfp82, Slc22a5, Syt10, Rgs10, Hsf2, Pabpc4, Ssbp3, Atf3, Gpr26, C22ORF23, Rhoq
